3-isopropylmalate dehydratase complex
Aspergillus nidulans FGSC A4, Gene Ontology annotations

A heterodimeric enzyme complex composed of subunits leuC and leuD. Catalyzes the isomerization between 2-isopropylmalate and 3-isopropylmalate, via the formation of 2-isopropylmaleate.

Identifier: GO:0009316
Synonyms: isopropylmalate isomerase complex
Parent terms: is a catalytic complex; part of cytosol
Aspect: cellular component
Evidence codes: IEA electronic annotation

Genes annotated directly (1):
- luA (3-isopropylmalate dehydratase LEU1): part of, IEA
